zymogen granule exocytosis
Mus musculus, Gene Ontology annotations

The release of intracellular molecules contained within the zymogen granule by fusion of the granule with the plasma membrane of the oocyte, requiring calcium ions.

Identifier: GO:0070625
Parent terms: is a calcium-ion regulated exocytosis
Aspect: biological process
Evidence codes: IMP mutant phenotype; ISO sequence orthology

Genes annotated directly (3):
- Rasef (RAS and EF hand domain containing): involved in, IMP PMID:38901651
- Sdf4 (stromal cell derived factor 4): involved in, ISO
- Vamp8 (vesicle-associated membrane protein 8): acts upstream of or within, IMP (occurs in pancreatic acinar cell; occurs in pancreatic acinus; occurs in basal part of cell) PMID:18535671; IMP (occurs in pancreatic acinar cell; occurs in pancreatic acinus; occurs in basolateral part of cell) PMID:18535671
